Cell type: Large vessel cell, Blood vessel
Species: Mus musculus
Database: CellMarker 2.0
Papers: Single-Cell Transcriptome Analysis Reveals Embryonic Endothelial Heterogeneity at Spatiotemporal Level and Multifunctions of MicroRNA-126 in Mice. Arteriosclerosis, thrombosis, and vascular biology 2022 (PMID 35021856)
Tissue: Blood vessel
Condition: normal

Marker genes (2):
- Vcam1 (vascular cell adhesion molecule 1): experiment (PMID 35021856)
- Vwf (Von Willebrand factor): experiment (PMID 35021856)
